Transcription factor: ZNF550 (zinc finger protein 550)
Species: Homo sapiens
Database: ChEA3 tissue library, ovary
Content: genes co-expressed with the factor in samples of this tissue

Co-expressed genes (300):
TAS2R6P, RP11-737O24.3, UPP2, CSAG2, RP11-212D19.5, DNAJC28, MAGEE2, MISFA, MTATP6P4, GCSAM, AC005307.3, RP11-794C22.2, RP11-546B8.3, MTHFD2P7, RP11-210K20.6, RP11-122L4.2, NECAP1P2, INCA1, IGHV3-75, RP11-487I5.4, RP11-485B17.10, SSR1P2, OR56A7P, THAP12P4, SAP18P3,
OR4A43P, HMGB1P17, EI24P3, ASS1P5, H3P38, ADAM20P3, RP11-758H6.1, RPSAP68, ACTG1P23, AC090453.1, RP11-216N21.1, RP6-127F18.2, RP11-391J13.1, MLECP1, RP11-504E21.1, HNRNPKP1, RELCH, OR7E26P, CTD-2593A12.3, MAPRE1P1, OR4A7P, RP11-323K10.1, GALP, RP11-400G3.3, MBL3P,
NIPSNAP3B, AL590763.5, AP001425.14, SLC44A3, OR7A3P, RP11-560B16.5, RP11-608O8.2, HEATR4, OR7E35P, DHRS7C, CNPY1, RP11-1167A19.6, CTD-2299E8.1, TCEAL5, RP11-296E7.1, RP11-383G6.4, CTD-2315A10.2, BRD9P1, RP11-497J7.4, RP11-420O16.2, OR4D5, API5P1, MAGEB10, HTR5BP, CCKAR,
IGHV1OR16-2, IGKV1D-42, XCR1, HNRNPLP1, RP11-187E13.3, RP11-430G17.1, RP11-325P15.1, MIPEPP1, RP11-25J3.2, RP11-314N2.2, DDX11L8, RP11-777B9.1, BRCC3P1, LLNLR-285B5.1, RP11-465I4.3, RP11-345E19.2, RP4-701O16.5, RP11-24B13.2, CTC-490E21.13, CFAP65, RP11-629F19.1, OR3A3, PEBP4, RP11-440D17.2, HMGB3P11,
BRSK1, KCNJ15, ZNF766, IQUB, RP11-334L9.1, PKDREJ, PGBD4P2, AC005040.3, AC241377.1, OR4D9, SMIM2, UGT1A11P, FAAP24, CHRM1, RP3-406C18.2, GEN1, ZNF566, TCERG1L, LY6G6E, RP3-486D24.1, ARHGAP23P1, FOXN1, HNRNPA1P28, HMGB3P22, ACTG1P4,
SEPTIN12, OPRPN, RPL36AP48, SPACA5, FNBP1P1, CCDC174, ADCY2, NHLH1, SRRM4, RP11-318K12.1, RP11-192M23.1, RP11-624D20.1, RP1-13D10.2, RP11-1003J3.1, XRCC6P2, RGSL1, RP11-123C21.2, MOXD2P, MAP3K7CL, RP11-350G24.2, SPATA4, KRT18P55, SIGLECL1, AC007237.2, SNX18P7,
DMC1, WDR93, ZNF470, FABP7, RCBTB2P1, TXLNG, CSAG3, RP11-257K9.8, AC004980.10, RP11-346I3.2, MDGA2, RPS4XP14, OR9K1P, SUGP2, MKRN3, CHRM5, RPA4, RP11-277J24.1, SUCLA2P2, RP3-391O22.3, PRAMEF18, GNG7, RP11-775J23.2, H4C15, MTCO3P16,
ZNF789, ZIM3, RP11-2I17.1, FAM149B1P1, AC074141.3, RUNDC3A, RPL3L, VN1R21P, SLC10A2, RPL12P6, KRT18P54, NSUN3, RP11-15G8.1, NME7, ZNF525, KLF18, KRT16P1, SVIL2P, MPIG6B, NBPF22P, ST13P11, DBIL5P2, SIGLEC9, GAPDHP24, AKIP1,
OR7E59P, ASB18, CENPU, RP11-306I1.1, SCRG1, HNRNPA1P40, RP11-147B8.4, IFT80, AC124944.4, RP11-224O19.4, TRAV10, INSYN1, CCDC77, HTN1, SRRM5, ZNF578, MYL6P4, TAC1, NOX5, OR3B1P, CLEC1B, RGS14, TCP10L2, ROPN1B, LRRC37A7P,
RP11-631M21.7, RLN3, INTS6P1, PKD1L3, ZNF135, MUC22, POLR2J2, RP11-1094M14.7, AC002543.2, KRT18P29, PROX1, RPL3P8, RP11-452D2.2, ASB4, CDH9, GLULP4, GSDMA, TSTD3P, RP11-123J14.4, RP11-575G13.2, PRDM14, LRRC14B, RP11-54I5.1, HMBOX1, ZIK1,
RPSAP41, PTPN2P1, RP11-452D2.1, RP3-467N11.2, LZTFL1, PRELID1P2, IGLV3-32, JKAMPP1, TTLL2, KCTD9P2, TAS2R13, RP11-65N13.6, MTND6P18, DPRX, RP11-831F12.3, C2orf15, RP11-537I16.2, AF196972.4, EEF1GP6, OR4A45P, ZDHHC8BP, AC018804.6, RP11-106J23.1, AKR1B1P7, ADAT1,
ZNF969P, PRSS1, POM121L10P, IFT38, RP11-561N12.8, TEX26, OR10V3P, GXYLT1P4, NPM1P38, SFT2D3, RP11-284B18.3, AL772307.1, GAPDHP58, PRAMEF1, RP3-323K23.3, RBPJL, OR11H3P, GXYLT1P3, KCNH1, KANK3, FAM231B, GOLGA6L22, PLA2G1B, KCNS2, CEACAM7
